Organism: Danio rerio
Source: Gene Ontology annotations
Aspect: biological process
Evidence codes: IEA electronic annotation; ISS sequence or structural similarity

Genes annotated directly (3):
- cnot1 (CCR4-NOT transcription complex, subunit 1): involved in, ISS
- pan2 (poly(A) specific ribonuclease subunit PAN2): involved in, IEA
- pan3 (poly(A) specific ribonuclease subunit PAN3): involved in, IEA

GO term: positive regulation of cytoplasmic mRNA processing body assembly
Any process that increases the rate, frequency, or extent of the aggregation, arrangement and bonding together of proteins and RNA molecules to form a cytoplasmic mRNA processing body.
Identifier: GO:0010606
Parent terms: is a regulation of cytoplasmic mRNA processing body assembly; is a positive regulation of organelle assembly
Regulates: positively regulates P-body assembly
